# HGH1

Organism: Homo sapiens
Source: miEAA, miRTarBase mature

microRNAs (2):
hsa-miR-92a-3p, hsa-let-7b-5p
